Organism: Homo sapiens
Source: Enrichr library ENCODE TF ChIP-seq 2015
Set type: target genes near binding peaks of a transcription factor in ChIP experiments
Resource: http://genome.ucsc.edu/ENCODE/downloads.html

Genes (334):
SNORD27, SNORD43, SNORD61, MRPL20, H2AC25, H2BC21, LOC100506649, NPM1, HERPUD1, H2AC13, CITED2, BUD23, EGR1, EIF4G2, SNORA57, RBM10, KMT2E, TPI1, SNORD75, PRDX1, ERO1B, SACK1D, FUS, FOSL1, RPS6,
KMT2E-AS1, SNORD52, CALM1, SNORD30, DDIT3, H4C5, EIF1, GAPDH, GNAI3, H2AX, HNRNPA1P10, ACTG1, MALAT1, H2AZ1, TMSB4X, MIR663A, FASN, UBC, CBX3, NDUFB11, MIR3190, MIR3917, MIR3912, ZFAND5, SNORA80B,
TRIM25, CSRNP2, FLJ42351, NEAT1, MYLIP, AMD1, RNU11, HEXIM1, KCNK5, RPS13, H3C4, IER5L, SNORD50A, ID2, RPL10, SCARNA2, TUBA1C, EEF1A1, H2AC4, RPS12, ZBTB4, INTS6, THAP7-AS1, NDUFAF3, GTF2B,
SNORD68, TUBB4B, ACTB, H2AC17, RNU4ATAC, H2AC11, RPS20, MARCKSL1, P4HB, MYC, MIR3193, NDUFA7, TIMM17A, RPS27, FSCN1, SNORD29, SNHG1, LIN7C, UFL1, HSPA8, MIR142, JPT1, SNRNP40, EIF5, THAP7,
MIR636, BAIAP2, VAMP1, GADD45B, H2AC8, NUSAP1, TTI2, SNORD101, RPL39, ANKRD30BL, SLC16A1, SNORA61, DALRD3, SNHG6, CBX5, HNRNPA2B1, IER5, MIR320A, LZTR1, CSKMT, SRSF2, SNORD44, FTH1, H1-10-AS1, TRAF7,
SNHG5, HES6, SNAI1, STMN1, ERMARD, H2BC5, ZFAS1, CIRBP-AS1, CALR, UQCRC2, TUBA1B, H2BC8, CFL1, ZCCHC17, H1-10, H2BC7, MIR17HG, SNORD12B, C12orf57, DUSP1, SNORD26, TAF4, CTNNB1, SNORD100, RPLP1,
FTL, ARL6IP1, YBX1, PACSIN2, RPL10A, GLS, HNRNPA1, HSPA5, H2AC7, ATF4, HMGB2, SNORA50C, ZBTB37, RCC1, PTPN6, SLC9A1, MIR3189, RPL41, LOC100131060, H2AC12, RPL13, H2BC4, SNORD2, KCNQ1OT1, SNORD60,
H2AC6, SNORD78, SNORA44, SNORA16A, CA8, EHD1, SDCBP, TMEM267, RPL15, BSG, TFRC, TNFSF9, SLC7A5, RPL12, H3-3B, TENT5C, H3C2, NKIRAS1, RBMX, NDUFAF1, SRSF3, H2BC12, RNU12, GADD45A, UAP1,
MEPCE, SNHG3, SERPINB9, H4C3, EIF4A2, ZCWPW1, ELK4, MIR663B, RPS16, C6orf62, SNORD25, B2M, JUNB, GDF15, SLC7A5P1, RPLP0, SNORD28, CIRBP, MFSD11, ZNFX1, H2BC13, SNORD48, FLJ90757, SNORA17B, NASP,
TUBB2A, H2AC21, SNORD54, SLC3A2, POLDIP3, NUP133, DDX5, CALM2, TOB2, MAT2A, SNHG7, OIP5, SNORD12C, BCLAF1, KLF6, CYCS, SNORA3A, BDNF-AS, RPSA, NUFIP2, POLR3D, ID1, H2BC11, LOC100630918, SNORA64,
ZC3H12A, SESN2, PABPC1, FOS, JUN, EEF2, RPS2, SNORA78, SNORD12, H1-2, SNORA70, FAM53C, LITATS1, DDX3X, WDR74, SNHG12, ZC3H10, SOCS1, DNAJC30, RPS9, SDC4, SNORA6, ARL15, H2AC20, LRPAP1,
SLC19A2, RNF151, SNORD31, GAS5, LDHA, GLUL, SLC20A1, RPL27A, LSR, DYNLT2, ODC1, RPS28, SNHG9, LOC256880, DDIT4, MIR3191, SRSF7, RRM2, BTG1, H4C2, ITPR1, OR51B5, MKNK2, SPDYC, MTRFR,
H1-4, LRSAM1, MIR3143, DGAT1, SNORD50B, MIR191, LOC400604, CEP95, SNORD76, H3C10, SNORD77, HSP90AB1, PIK3R3, SLC1A5, HSPA1L, SNORA17A, HNRNPAB, RPL3, STT3B, LOC284801, H2BC26, MIR425, PMAIP1, H2BC17, SNORD104,
GAL, PNP, VILL, SNHG32, CCN1, SNORD74, POLR2A, TOB1, NXF1

Set: NELFE K562 hg19
